Disease: skin fragility-woolly hair-palmoplantar keratoderma syndrome
Species: Homo sapiens
Database: GenCC gene-disease validity submissions
Identifier: MONDO:0011882

Genes (1):
- DSP (desmoplakin): limited (autosomal recessive, Ambry Genetics); strong (autosomal recessive, Genomics England PanelApp); supportive (autosomal dominant, Orphanet) PMID:11841538; definitive (autosomal recessive, G2P) PMID:11063735 PMID:11841538
